KLF6 (KLF transcription factor 6)
Homo sapiens, ChEA3 tissue library, retina

Content: genes co-expressed with the factor in samples of this tissue

Co-expressed genes (300):
ARHGAP29, ETS1, NTAN1, RP11-428P16.2, ARHGAP27, SMURF2, THSD4, RP11-33O4.2, PPFIBP1, ITPR3, RBMS2, DENND3, UBASH3B, ASAP1, LIF, GJC1, TRIM14, CD37, SLC25A37, SERPINB8, ABC13-47488600E17.1, RIGI, TEP1, SATB2, ETV6,
ECE1, CBL, APOBEC3B, MICAL2, NAP1L4P1, ARF6, BATF3, RAB3B, PARP14, SP6, FKBP1A, OAS3, ARHGAP31, PFN1, TAP2, SPRED2, ADAT1, PTPN12, IGF2R, TTPAL, DLG5, SHC1, C10orf55, OSMR, ATP8B2,
SLC23A3, MYEOV, DOP1B, ANO6, MT2A, ZNHIT6, MTF1, ESYT1, PRKAG2, SGPL1, VDR, TSPAN14, SPRY4, ZFP36L1, ARPC3P1, RPS14P4, DNMT1, RAB22A, KPNB1, FMNL3, TMEM44, PRR11, IRF1, RP1-224A6.8, CENPI,
MLXIP, ERRFI1, NFKB1, GPR39, KIF18B, CDC42SE1, DLC1, STK10, CHRAC1, BTN2A3P, AC108463.2, RP13-39P12.2, CDK12, SH2D5, UGCG, ARHGEF28, ULBP1, ISM1, CT62, LRRFIP1, AHNAK, CAP1, RP13-638C3.6, ZC3HAV1, MGLL,
EPHA2, TGM2, YARS1, FBLIM1, IFNAR2, CIT, PLAU, NDE1, S100A11, ZNFX1, STK4, SLC4A11, SLC22A13, MEAK7, RPL18AP7, BCL10, BLZF2P, TAPBP, S100A10, MICAL3, SLC1A5, HELZ2, AFAP1L1, SLC9A5, ABTB2,
DNAJB6, VSIG2, FGD6, STX2, SNX9, SERINC3, DIAPH1, PDP1, TRIM7, EDEM1, ACTR3, FXYD5, VPS4B, PLCB3, TPX2, BMAL2, AK3P5, TMEM87B, STX11, PTPN11, GTSE1, IL4R, CHST7, TGOLN2, CD109,
GSPT1, WDR55, SH2B3, PPP1R18, TRIO, PALM2AKAP2, ACTB, TMEM63A, AIDA, YWHAB, STARD4, PPARG, MICB, ITGA3, IL27RA, ADORA2B, PGAM1P7, STIL, PLP2, STYK1, RP11-314N13.10, SPATS2, PPP4R1L, RP11-87N3.6, IL18R1,
ADGRG6, SNX7, SRGAP1, RP5-1049G16.4, MSANTD3, CUL2, C3orf52, SRGAP2D, BNIP3P11, SLC38A2, PHACTR4, TRIM25, ARID3A, APOBEC3F, SQOR, GPRC5D, MLKL, VASP, CASP8, RBP5, SRGAP2B, TTL, ARHGEF10, UGT2B7, TNFRSF17,
EPG5, DSE, SMURF1, KIRREL1, BRCC3, RP3-408N23.4, ATXN2, AREG, HERC4, ANKRD20A11P, MAVS, KPNA6, CDC25B, CPNE2, SOCS2, LAMB3, TXNL4B, NFKBIZ, MIDEAS, MELK, CXCL2, MYO1B, PTBP3, NUMB, RAPH1,
ANKRD11, WNT3, KRTAP4-16, ARL4C, ACTR2, RHEBL1, MAP3K14, BICC1, NFAT5, RP11-618P13.1, SLCO2B1, ELK3, RP11-627D16.2, LAT2, PPP1R15A, SVIL, CXCL8, JUN, TRPM4, ZFP64, PDGFB, MYLK2, IL6, DUXAP8, AL590762.10,
RNF213, FOXM1, GART, CTD-2372A4.1, RP4-800G7.3, RAD54L, ESPL1, PAK2, TRIM38, CSRP1, FERP1, ITGB3, CASP4, EIF2AK2, PRXL2C, CLIP1, FLCN, RRN3P3, GINS4, HSPA12B, USB1, EBI3, RPSAP52, MROH2A, TNFSF18,
MCOLN3, AC013410.1, RFWD3, RP11-56B16.2, GCNT7, KCTD9, MYO19, TNNT1, MTHFD1L, OR1N1, SLFN12, M6PR, CBS, CAV2, QTGAL, MED14, STEAP3, APOL1, IFITM9P, PAX8, TYMP, MOB1A, CBFB, ADGRG1, CKAP2L
